# Myalgia

Organism: Homo sapiens
Source: Rat Genome Database disease ontology annotations
Evidence codes: IAGP association of genotype and phenotype

Painful sensation in the muscles.

Genes annotated directly (41):
- ACADS (acyl-CoA dehydrogenase short chain): IAGP from ClinVar PMID:25741868
- ALPL (alkaline phosphatase, biomineralization associated): IAGP from ClinVar PMID:10332035; IAGP from ClinVar PMID:15135428; IAGP from ClinVar PMID:20089612; 1 more
- ANKRD11 (ankyrin repeat domain 11): IAGP from ClinVar PMID:25741868
- ANO5 (anoctamin 5): IAGP from ClinVar PMID:22336395; IAGP from ClinVar PMID:25741868
- CACNA1S (calcium voltage-gated channel subunit alpha1 S): IAGP from ClinVar PMID:25741868
- CCDC78 (coiled-coil domain containing 78): IAGP from ClinVar PMID:25741868
- CLCN4 (Cl-/H+ antiporter 4): IAGP from ClinVar PMID:28492532
- COL2A1 (collagen type II alpha 1 chain): IAGP from ClinVar PMID:17078022
- COL4A1 (collagen type IV alpha 1 chain): IAGP from ClinVar PMID:17078022
- COL5A1 (collagen type V alpha 1 chain): IAGP from ClinVar PMID:25741868
- EFEMP1 (EGF-like fibulin extracellular matrix protein 1): IAGP from ClinVar PMID:25741868
- FGD4 (FYVE, RhoGEF and PH domain containing 4): IAGP from ClinVar PMID:25741868
- FLNC (filamin C): IAGP from ClinVar PMID:25741868
- FRMPD4 (FERM and PDZ domain containing 4): IAGP from ClinVar
- GAA (alpha glucosidase): IAGP from ClinVar PMID:11071489
- HADHA (hydroxyacyl-CoA dehydrogenase trifunctional multienzyme complex subunit alpha): IAGP from ClinVar PMID:10352164; IAGP from ClinVar PMID:25741868
- KCNA1 (potassium voltage-gated channel subfamily A member 1): IAGP from ClinVar PMID:28492532
- LAMA2 (laminin subunit alpha 2): IAGP from ClinVar PMID:18700894
- MEFV (MEFV innate immunity regulator, pyrin): IAGP from ClinVar PMID:22995991
- MT-CO3 (mitochondrially encoded cytochrome c oxidase III): IAGP from ClinVar PMID:25741868
- MYO18B (myosin XVIIIB): IAGP from ClinVar PMID:25741868
- NDUFS4 (NADH:ubiquinone oxidoreductase subunit S4): IAGP from ClinVar PMID:19107570
- NSD2 (nuclear receptor binding SET domain protein 2): IAGP from ClinVar PMID:25741868
- PGK1 (phosphoglycerate kinase 1): IAGP from ClinVar PMID:28492532
- PTEN (phosphatase and tensin homolog): IAGP from ClinVar PMID:21828076
- PTPN11 (protein tyrosine phosphatase non-receptor type 11): IAGP from ClinVar PMID:11704759
- PYROXD1 (pyridine nucleotide-disulphide oxidoreductase domain 1): IAGP from ClinVar PMID:25741868
- RPS6KA3 (ribosomal protein S6 kinase A3): IAGP from ClinVar
- RYR1 (ryanodine receptor 1): IAGP from ClinVar PMID:24195946
- SBF1 (SET binding factor 1): IAGP from ClinVar PMID:25741868; IAGP from ClinVar PMID:28492532; IAGP from ClinVar PMID:41737274
- SCAF4 (SR-related CTD associated factor 4): IAGP from ClinVar PMID:25741868
- SCN9A (sodium voltage-gated channel alpha subunit 9): IAGP from ClinVar PMID:19763161
- SLC2A1 (solute carrier family 2 member 1): IAGP from ClinVar PMID:25741868
- SPOP (speckle type BTB/POZ protein): IAGP from ClinVar PMID:25741868
- STT3A (STT3 oligosaccharyltransferase complex catalytic subunit A): IAGP from ClinVar
- SYNE1 (spectrin repeat containing nuclear envelope protein 1): IAGP from ClinVar; IAGP from ClinVar PMID:25741868; IAGP from ClinVar PMID:26467025
- TANGO2 (transport and golgi organization 2 homolog): IAGP from ClinVar PMID:25741868
- TGFB2 (transforming growth factor beta 2): IAGP from ClinVar PMID:25046559
- TNXB (tenascin XB): IAGP from ClinVar PMID:24088041; IAGP from ClinVar PMID:25741868
- USH2A (usherin): IAGP from ClinVar PMID:20507924
- XIRP2 (xin actin binding repeat containing 2): IAGP from ClinVar PMID:25741868

Further genes annotated to more specific terms (3):
DMD, MLIP, DTNA

Identifier: DOID:9003760
Synonyms: Muscle Pain; Muscle Pains; Muscle Soreness; Muscle Tenderness
Parent terms: is a muscular disease; is a Musculoskeletal Pain
Child terms with annotated genes: Exertional Myalgia, Muscle Stiffness and Myoglobinuria (1); Myopathy with myalgia, increased serum creatine kinase, and with or without episodic rhabdomyolysis (2)
